Organism: Mus musculus
Source: MSigDB 2026.2.Mm, Mammalian Phenotype Ontology

Members (34):
Adam17 Asxl1 Bach2 Cbfb Cbl Chrnb2 Cxcr2 Dcc Fbxo4 Flt3 Hmga1 Hprt1 Id1 Ikzf1 Itgb2 Kmt2a Lcn2 Ly6a Lyn Mir146 Nfkb1 Npm1 Ppm1d Prkdc Ptpn11
Relb Runx1 Scmh1 Sh2b3 Slc29a3 Tcim Tet2 Tinf2 Tnfaip3

Gene list: MP_MYELOID_HYPERPLASIA
greater than normal number of nucleated cells of the myeloid lineage (a monocyte, granulocyte, or mast cell), found in blood or other tissue
Exact source: MP:0010373
